Compound: PD132729
Species: Homo sapiens
Database: Probes & Drugs

Targets (6):
- EGLN1 (egl-9 family hypoxia inducible factor 1): biochemical pActivity 7.41
- A085R: cellular pActivity 5.0
- OGFOD1 (2-oxoglutarate and iron dependent oxygenase domain containing 1): biochemical pActivity 5.68
- HIF1AN (hypoxia inducible factor 1 subunit alpha inhibitor): biochemical pActivity 4.68
- EGLN2 (egl-9 family hypoxia inducible factor 2): biochemical pActivity 8.46
- EGLN3 (egl-9 family hypoxia inducible factor 3): biochemical pActivity 8.26
